# metal resistance: increased (arsenic(3+))

Organism: Saccharomyces cerevisiae S288C
Source: Saccharomyces Genome Database phenotype annotations

Genes whose perturbation gives this phenotype (4):
- PTP2 (tyrosine protein phosphatase PTP2): null, classical genetics PMID:29846136
- MTQ2 (S-adenosylmethionine-dependent methyltransferase): null, classical genetics PMID:29846136
- FPS1 (Fps1p): null, classical genetics PMID:20026328; overexpression, classical genetics PMID:20026328
- PTP3 (tyrosine protein phosphatase PTP3): null, classical genetics PMID:29846136

Parent terms: is a metal resistance: increased
